# abnormal hippocampus layer morphology

Organism: Mus musculus
Source: Mouse Genome Informatics, Mammalian Phenotype annotations of single-gene genotypes

any structural anomaly of the layers of the laminar structure of the hippocampus

Genes whose perturbation gives this phenotype (15):
- Bicd2 (BICD cargo adaptor 2): Bicd2<tm1.1Hgrd>/Bicd2<tm1.1Hgrd> PMID:24614806
- Ctnna2 (catenin alpha 2): Ctnna2<tm1Mta>/Ctnna2<tm1Mta> PMID:12123610
- Reln (reelin): Reln<rl-5J>/Reln<rl-5J>; Reln<rl-4J>/Reln<rl-4J>
- Hld (hippocampal lamination defect): Hld/Hld
- Cdk5 (cyclin dependent kinase 5): Cdk5<tm1Kul>/Cdk5<tm1Kul> PMID:11517264
- Cdk5r1 (cyclin dependent kinase 5, regulatory subunit 1): Cdk5r1<tm1Lht>/Cdk5r1<tm1Lht> PMID:9010203
- tmgc5: tmgc5/tmgc5
- Ppp1r9b (protein phosphatase 1, regulatory subunit 9B): Ppp1r9b<tm1Jfe>/Ppp1r9b<tm1Jfe> PMID:10922077
- Lrp8 (low density lipoprotein receptor-related protein 8, apolipoprotein e receptor): Lrp8<tm1Her>/Lrp8<tm1Her> PMID:16481437; Lrp8<tm4Her>/Lrp8<tm4Her> PMID:16481437
- Kif2a (kinesin family member 2A): Kif2a<tm1Noh>/Kif2a<tm1Noh> PMID:12887924
- Fyn (Fyn proto-oncogene, Src family tyrosine kinase): Fyn<tm1Yik>/Fyn<tm1Yik> PMID:8264796
- Dab1 (disabled 1): Dab1<scm-3J>/Dab1<scm-3J>; Dab1<scm-6J>/Dab1<scm-6J>
- Lmnb2 (lamin B2): Lmnb2<tm1Ccof>/Lmnb2<tm1Ccof> PMID:20145110
- Ywhaz (tyrosine 3-monooxygenase/tryptophan 5-monooxygenase activation protein, zeta polypeptide): Ywhaz<Gt(OST432062)Lex>/Ywhaz<Gt(OST432062)Lex> PMID:22124272
- Apc2 (APC regulator of WNT signaling pathway 2): Apc2<tm1Mno>/Apc2<tm1Mno> PMID:22573669

Further genes annotated to more specific terms (79):
- Abi2 (abl interactor 2)
- Adgrb1 (adhesion G protein-coupled receptor B1)
- Agt (angiotensinogen)
- Ap5z1 (adaptor-related protein complex 5, zeta 1 subunit)
- Arid1b (AT-rich interaction domain 1B)
- Atp1a3 (ATPase, Na+/K+ transporting, alpha 3 polypeptide)
- Bex3 (brain expressed X-linked 3)
- C1qa (complement component 1, q subcomponent, alpha polypeptide)
- Cacng8 (calcium channel, voltage-dependent, gamma subunit 8)
- Caln1 (calneuron 1)
- Camk2a (calcium/calmodulin-dependent protein kinase II alpha)
- Cd81 (CD81 antigen)
- Cdh2 (cadherin 2)
- Clcn3 (chloride channel, voltage-sensitive 3)
- Clcn7 (chloride channel, voltage-sensitive 7)
- Cln3 (CLN3 lysosomal/endosomal transmembrane protein, battenin)
- Clstn3 (calsyntenin 3)
- Cpeb3 (cytoplasmic polyadenylation element binding protein 3)
- Crmp1 (collapsin response mediator protein 1)
- Csf1 (colony stimulating factor 1 (macrophage))
- Dcx (doublecortin)
- Dlg4 (discs large MAGUK scaffold protein 4)
- Dpysl4 (dihydropyrimidinase-like 4)
- Efna3 (ephrin A3)
- Ehmt1 (euchromatic histone methyltransferase 1)
- Eif4ebp2 (eukaryotic translation initiation factor 4E binding protein 2)
- Eml1 (echinoderm microtubule associated protein like 1)
- Epg5 (ectopic P-granules 5 autophagy tethering factor)
- Fmr1 (fragile X messenger ribonucleoprotein 1)
- Fus (fused in sarcoma)
- Gli3 (GLI-Kruppel family member GLI3)
- Gmppa (GDP-mannose pyrophosphorylase A)
- Hdac2 (histone deacetylase 2)
- Hivep2 (human immunodeficiency virus type I enhancer binding protein 2)
- Ireb2 (iron responsive element binding protein 2)
- Islr2 (immunoglobulin superfamily containing leucine-rich repeat 2)
- Kalrn (kalirin, RhoGEF kinase)
- Kcnj6 (potassium inwardly-rectifying channel, subfamily J, member 6)
- Kif3b (kinesin family member 3B)
- Klf7 (Kruppel-like transcription factor 7 (ubiquitous))
- Klk8 (kallikrein related-peptidase 8)
- Kmt2d (lysine (K)-specific methyltransferase 2D)
- Lmx1a (LIM homeobox transcription factor 1 alpha)
- Lyst (lysosomal trafficking regulator)
- Mapt (microtubule-associated protein tau)
- Mir124a-1 (microRNA 124a-1)
- Mir124a-1hg (Mir124-1 host gene (non-protein coding))
- Ncam1 (neural cell adhesion molecule 1)
- Ndel1 (nudE neurodevelopment protein 1 like 1)
- Nedd9 (neural precursor cell expressed, developmentally down-regulated gene 9)
- Neurod1 (neurogenic differentiation 1)
- Nr4a3 (nuclear receptor subfamily 4, group A, member 3)
- Pafah1b1 (platelet-activating factor acetylhydrolase, isoform 1b, subunit 1)
- Pik3r4 (phosphoinositide-3-kinase regulatory subunit 4)
- Pou1f1 (POU domain, class 1, transcription factor 1)
- Psap (prosaposin)
- Pten (phosphatase and tensin homolog)
- Pura (purine rich element binding protein A)
- Rbfox3 (RNA binding protein, fox-1 homolog (C. elegans) 3)
- Rnf19a (ring finger protein 19A)
- Rogdi (rogdi homolog)
- Scn1a (sodium channel, voltage-gated, type I, alpha)
- Shank1 (SH3 and multiple ankyrin repeat domains 1)
- Slc1a2 (solute carrier family 1 (glial high affinity glutamate transporter), member 2)
- Spg11 (SPG11, spatacsin vesicle trafficking associated)
- Stam (signal transducing adaptor molecule (SH3 domain and ITAM motif) 1)
- Susd4 (sushi domain containing 4)
- Syn1 (synapsin I)
- Syngap1 (synaptic Ras GTPase activating protein 1 homolog (rat))
- Szt1
- Tmem108 (transmembrane protein 108)
- Tnr (tenascin R)
- Trib2 (tribbles pseudokinase 2)
- Tuba1a (tubulin, alpha 1A)
- Usp14 (ubiquitin specific peptidase 14)
- Ythdf1 (YTH N6-methyladenosine RNA binding protein 1)
- Ywhae (tyrosine 3-monooxygenase/tryptophan 5-monooxygenase activation protein, epsilon polypeptide)
- Zbtb18 (zinc finger and BTB domain containing 18)
- Zfp521 (zinc finger protein 521)

Identifier: MP:0000813
Synonyms: abnormal hippocampal laminar structure; abnormal laminar structure of hippocampus
Parent terms: is a abnormal hippocampus morphology
Child terms with annotated genes: abnormal hippocampus pyramidal cell layer (72); abnormal hippocampus granule cell layer (21); abnormal hippocampus stratum lacunosum morphology (2); abnormal hippocampus stratum oriens morphology (3); abnormal hippocampus stratum radiatum morphology (3)
